GO term: separase-securin complex
Species: Bos taurus
Database: Gene Ontology annotations
Description: A protein complex that includes separase (a protease which cleaves cohesin as part of chromosome separation) and securin, a protease inhibitor. Chromosome separation is inhibited until securin is degraded by the Anaphase Promoting Complex (APC).
Identifier: GO:1990520
Synonyms: Cut1-2 complex
Parent terms: is a endopeptidase complex
Aspect: cellular component
Evidence codes: IEA electronic annotation

Genes annotated directly (1):
- ESPL1 (extra spindle pole bodies like 1, separase): part of, IEA
